Organism: Homo sapiens
Source: Enrichr library Rummagene transcription factors
Set type: gene sets mined from supplementary tables of open-access papers
Resource: https://rummagene.com/

Genes (25):
ZNF136, ZNF333, ZNF418, ZNF420, ZNF423, ZNF426, ZNF428, ZNF436, ZNF438, ZNF444, ZNF445, ZNF446, ZNF449, ZNF45, ZNF451, ZNF454, ZNF462, ZNF467, ZNF469, ZNF471, ZNF473, ZNF474, ZNF493, ZNF600, ZNF880

Gene set: PMC10247733-41408 2023 863 MOESM2 ESM.pdf-573-ZNF414 ZNF414
Study: PMC10247733
